Organism: Homo sapiens
Source: Harmonizome dataset HMDB Metabolites of Enzymes
Set type: metabolite
Association: protein-metabolite associations by manual literature curation
Measurement: association by literature curation

Genes (34):
APOA1, APOA4, APOA5, APOB, APOC3, APOE, CD36, CEL, CES1, CETP, CPT1A, CPT1B, CPT2, DGAT1, DGAT2, LIPA, LIPC, LIPE, LIPF, LIPG, LPL, MGLL, MOGAT1, MOGAT2, MOGAT3,
MTTP, P4HB, PLB1, PNLIP, PNLIPRP1, PNLIPRP2, PNPLA3, PNPLA4, SLC27A1

Gene list: TG(20:0/20:3n6/24:0)
Link: http://www.hmdb.ca/metabolites/HMDB45947
